Microcephalic primordial dwarfism due to ZNF335 deficiency
Homo sapiens, Orphanet rare diseases and associated genes

Microcephalic primordial dwarfism due to ZNF335 deficiency is characterized by severe antenatal microencephaly, simplified gyration, agenesis of the corpus callosum, absence of basal ganglia (very rare), pontocerebellar atrophy and involvement of the white matter with secondary cerebral atrophy. Congenital cataract, choanal atresia, multiple arthrogryposis and spastic tetraparesis can occur.

Identifier: ORPHA:329228
Parent terms: is a Microcephalic primordial dwarfism

Associated genes (1):
- ZNF335 (zinc finger protein 335): disease-causing germline mutation(s), PMID:23178126
